skin (part 1 of 6)
Mus musculus, Alliance of Genome Resources curated wild-type expression

Identifier: EMAPA:17525
Parent terms: is a organ; part of integumental system
Child terms with annotated genes: cervical sinus (1); dermis (324); epidermis (719); vibrissa (2127); hair (1025); hair follicle (1476); brown fat (647); limb skin (151); skin gland (57); skin muscle (5); sweat gland (8); back skin (221); tail skin (5); head skin (66); mystacial pad (2140); trunk skin (17); epidermal-dermal junction (3); dermo-epidermal junction (2)
Aspect: anatomical structure
Further genes annotated only to more specific terms: 1364

Genes expressed here (3289):
- 1700012B09Rik: (TS26, RT-PCR) PMID:28666954
- 3425401B19Rik: (TS28, RT-PCR) PMID:38950288
- 4933427D14Rik: (TS28, knock-in reporter) PMID:24194600
- 9630041A04Rik: (TS23, RNA in situ) PMID:21267068
- a: (TS28, RT-PCR) PMID:18057101; (TS27, RT-PCR) PMID:18057101
- Aadac: (TS22, RNA in situ) PMID:14681479
- Abca1: (TS28, knock-in reporter) PMID:24194600
- Abca12: (TS26, RT-PCR) PMID:28369476; (TS26, RT-PCR) PMID:25209981; 1 more
- Abca3: (TS28, knock-in reporter) PMID:24194600
- Abcb1a: (TS28, RT-PCR)
- Abcb6: (TS28, northern) PMID:16467350
- Abcb7: (TS28, northern) PMID:16467350
- Abcc4: (TS22, RNA in situ) PMID:14681479
- Abcd3: (TS22, RNA in situ) PMID:14681479
- Abcf2: (TS22, RNA in situ) PMID:14681479
- Abcg1: (TS28, RT-PCR); (TS28, RT-PCR) PMID:12466854
- Abcg2: (TS28, knock-in reporter) PMID:24194600; (TS24, immunohistochemistry) PMID:14697368
- Abhd5: (TS26, RT-PCR) PMID:28369476
- Abi1: (TS28, RT-PCR)
- Abi3bp: (TS28, knock-in reporter) PMID:24194600
- Abracl (ABRA C-terminal like): (TS22, RNA in situ) PMID:14681479
- Acaa1a: (TS22, RNA in situ) PMID:14681479
- Acaa2: (TS22, RNA in situ) PMID:14681479
- Acaca: (TS22, RNA in situ) PMID:14681479
- Acad8: (TS22, RNA in situ) PMID:14681479
- Acad9: (TS22, RNA in situ) PMID:14681479
- Acadm: (TS28, knock-in reporter) PMID:24194600; (TS22, RNA in situ) PMID:14681479
- Acadsb: (TS22, RNA in situ) PMID:14681479
- Acan: (TS28, knock-in reporter) PMID:24194600
- Acap1 (ArfGAP with coiled-coil, ankyrin repeat and PH domains 1): (TS28, knock-in reporter) PMID:24194600
- Acat2: (TS22, RNA in situ) PMID:14681479; (TS28, knock-in reporter) PMID:24194600
- Ace: (TS28, RT-PCR); (TS28, knock-in reporter) PMID:24194600
- Ache: (TS28, RT-PCR)
- Ackr4: (TS28, RT-PCR); (TS28, knock-in reporter)
- Ackr5: (TS28, knock-in reporter) PMID:24194600
- Acly: (TS22, RNA in situ) PMID:14681479
- Aco1: (TS22, RNA in situ) PMID:14681479
- Aco2: (TS22, RNA in situ) PMID:14681479
- Acot2: (TS22, RNA in situ) PMID:14681479
- Acot3: (TS22, RNA in situ) PMID:14681479
- Acox1: (TS22, RNA in situ) PMID:14681479
- Acp5: (TS26, immunohistochemistry) PMID:10853965; (TS26, RNA in situ) PMID:10853965
- Acsf2: (TS28, knock-in reporter) PMID:24194600
- Acsl1: (TS22, RNA in situ) PMID:14681479; (TS23, RNA in situ) PMID:21267068
- Acsl5: (TS22, RNA in situ) PMID:14681479; (TS28, knock-in reporter) PMID:24194600
- Acsm2: (TS28, knock-in reporter) PMID:24194600
- Acss1: (TS22, RNA in situ) PMID:14681479
- Acss2: (TS22, RNA in situ) PMID:14681479
- Acta1: (TS28, RT-PCR)
- Acta2: (TS22, immunohistochemistry) PMID:19776009; (TS28, immunohistochemistry) PMID:23499552
- Actc1: (TS22, RNA in situ) PMID:14681479
- Actg1: (TS28, knock-in reporter) PMID:24194600
- Actr10: (TS22, RNA in situ) PMID:14681479
- Acvr1: (TS28, knock-in reporter) PMID:24194600; (TS20, RNA in situ) PMID:7577669
- Acvr1c: (TS28, knock-in reporter) PMID:24194600
- Acvr2a: (TS28, knock-in reporter) PMID:24194600
- Acvrl1: (TS28, knock-in reporter); (TS28, RT-PCR)
- Acyp2: (TS22, RNA in situ) PMID:14681479
- Ada: (TS28, RT-PCR)
- Adam10: (TS28, RNA in situ) PMID:11032903
- Adam11: (TS28, RNA in situ) PMID:12088751
- Adam17: (TS28, RNA in situ) PMID:11032903
- Adam21 (a disintegrin and metallopeptidase domain 21): (TS28, RT-PCR)
- Adam32: (TS28, knock-in reporter) PMID:24194600
- Adam33: (TS28, RT-PCR) PMID:11897009
- Adamts1: (TS25, northern) PMID:16061471; (TS22, RNA in situ) PMID:14681479; 1 more
- Adamts15: (TS28, knock-in reporter) PMID:24194600
- Adamts18: (TS28, RT-PCR) PMID:27638769
- Adamts20: (TS28, northern) PMID:12925592
- Adamts4: (TS28, RT-PCR)
- Adamts5 (ADAM metallopeptidase with thrombospondin type 1 motif 5): (TS22, RNA in situ) PMID:12466854; (TS28, RT-PCR) PMID:12466854; 1 more
- Adamts6: (TS26, RT-PCR) PMID:41399538
- Adamtsl4: (TS28, RT-PCR) PMID:12706885
- Adamtsl5: (TS28, western) PMID:23010571; (TS28, RT-PCR) PMID:23010571
- Adar: (TS28, knock-in reporter) PMID:24194600; (TS22, RNA in situ) PMID:14681479
- Adarb1: (TS28, RT-PCR) PMID:12466854
- Adarb2: (TS22, RNA in situ) PMID:14681479
- Adat1: (TS22, RNA in situ) PMID:14681479
- Adck2: (TS28, knock-in reporter) PMID:24194600
- Adcy1: (TS28, knock-in reporter) PMID:24194600; (TS22, RNA in situ) PMID:14681479
- Adcy2: (TS22, RNA in situ) PMID:14681479
- Adcy3: (TS22, RNA in situ) PMID:14681479; (TS28, RT-PCR); 1 more
- Adcy4: (TS28, RT-PCR); (TS22, RNA in situ) PMID:14681479
- Adcy5: (TS22, RNA in situ) PMID:14681479
- Adcy6: (TS28, knock-in reporter) PMID:24194600; (TS22, RNA in situ) PMID:14681479
- Adcy7: (TS28, knock-in reporter); (TS28, RT-PCR); 1 more
- Adcy8: (TS22, RNA in situ) PMID:14681479; (TS22, RNA in situ) PMID:17953485
- Adcy9: (TS22, RNA in situ) PMID:14681479
- Adgre1: (TS25, immunohistochemistry) PMID:31410202; (TS28, immunohistochemistry) PMID:23499552; 3 more
- Adgre5: (TS28, RT-PCR)
- Adgrf2: (TS20, RT-PCR) PMID:22837050; (TS28, RT-PCR) PMID:22837050; 1 more
- Adgrf4: (TS28, RT-PCR) PMID:22837050; (TS24, RT-PCR) PMID:22837050; 1 more
- Adgrf5: (TS28, RT-PCR) PMID:22837050; (TS28, RT-PCR) PMID:23590306
- Adgrg6: (TS28, RT-PCR) PMID:21124978
- Adh4: (TS22, RNA in situ) PMID:14681479
- Adh5: (TS22, RNA in situ) PMID:14681479
- Adh7: (TS22, RNA in situ) PMID:14681479; (TS28, RNA in situ) PMID:8892527
- Adipor1 (adiponectin receptor 1): (TS28, knock-in reporter) PMID:24194600; (TS28, RT-PCR)
- Adipor2: (TS28, knock-in reporter); (TS28, knock-in reporter) PMID:24194600; 1 more
- Adk: (TS28, RT-PCR); (TS22, RNA in situ) PMID:14681479
- Adm (adrenomedullin): (TS28, RT-PCR) PMID:24123312
- Adora1: (TS28, knock-in reporter) PMID:24194600
- Adora2b: (TS28, knock-in reporter) PMID:24194600; (TS28, RT-PCR)
- Adra2a: (TS28, knock-in reporter) PMID:24194600
- Adsl: (TS22, RNA in situ) PMID:14681479
- Adss2: (TS22, RNA in situ) PMID:14681479
- Aebp1: (TS28, knock-in reporter) PMID:24194600
- Afap1l2: (TS28, knock-in reporter) PMID:24194600
- Aff1: (TS25, RNA in situ) PMID:9365243; (TS22, RNA in situ) PMID:9365243; 1 more
- Aff4: (TS22, RNA in situ) PMID:14681479
- Afg1l: (TS28, RT-PCR) PMID:12079282
- Ager: (TS28, RT-PCR)
- Agk: (TS22, RNA in situ) PMID:14681479
- Agpat1: (TS28, knock-in reporter) PMID:24194600
- Agpat2: (TS22, RNA in situ) PMID:14681479
- Agpat3: (TS28, RT-PCR) PMID:12466854; (TS22, RNA in situ) PMID:14681479
- Agpat4: (TS28, knock-in reporter) PMID:24194600
- Agps: (TS22, RNA in situ) PMID:14681479
- Agr2: (TS22, western) PMID:28665039
- Agrn: (TS26, immunohistochemistry) PMID:11018052
- Agt: (TS25, RNA in situ) PMID:9039002
- Agtr2: (TS20, RNA in situ) PMID:7731139; (TS22, RNA in situ) PMID:7731139
- Ahcy: (TS22, RNA in situ) PMID:14681479
- Ahnak: (TS22, immunohistochemistry) PMID:11284963; (TS20, RNA in situ) PMID:11284963; 1 more
- AI606473: (TS22, RNA in situ) PMID:14681479
- AI837181: (TS28, knock-in reporter) PMID:24194600
- Aif1l: (TS28, knock-in reporter) PMID:24194600
- Aimp1: (TS24, RNA in situ) PMID:10878614
- Aire: (TS22, RNA in situ) PMID:14681479; (TS22, RNA in situ) PMID:12466854
- Ajap1: (TS28, knock-in reporter) PMID:24194600
- Ak2: (TS22, RNA in situ) PMID:14681479; (TS28, RT-PCR)
- Ak3: (TS22, RNA in situ) PMID:14681479
- Ak4: (TS22, RNA in situ) PMID:14681479
- Akap10: (TS28, knock-in reporter) PMID:24194600
- Akap11: (TS28, knock-in reporter) PMID:24194600
- Akap8: (TS22, RNA in situ) PMID:14681479
- Akr1a1: (TS22, RNA in situ) PMID:14681479
- Akr1b1: (TS22, RNA in situ) PMID:14681479
- Akt1: (TS27, western) PMID:16287854; (TS28, RT-PCR); 1 more
- Akt2 (Akt serine/threonine kinase 2): (TS27, western) PMID:16287854
- Akt3: (TS27, western) PMID:16287854
- Alcam: (TS23, RNA in situ) PMID:12799069
- Aldh1a2: (TS22, RNA in situ) PMID:14681479
- Aldh1a3 (aldehyde dehydrogenase family 1, subfamily A3): (TS28, knock-in reporter) PMID:24194600; (TS22, RNA in situ) PMID:14681479
- Aldh2: (TS22, RNA in situ) PMID:14681479
- Aldh3a1 (aldehyde dehydrogenase family 3, subfamily A1): (TS28, knock-in reporter) PMID:24194600
- Aldh3b2: (TS22, RNA in situ) PMID:14681479
- Aldh4a1: (TS22, RNA in situ) PMID:14681479
- Aldh7a1: (TS22, RNA in situ) PMID:14681479
- Aldoa: (TS28, knock-in reporter) PMID:24194600; (TS22, RNA in situ) PMID:14681479
- Aldoc: (TS22, RNA in situ) PMID:14681479
- Alg2 (ALG2 alpha-1,3/1,6-mannosyltransferase): (TS28, knock-in reporter) PMID:24194600
- Alk: (TS22, immunohistochemistry) PMID:16458083; (TS24, immunohistochemistry) PMID:16458083; 3 more
- Alox12b: (TS26, RT-PCR) PMID:28369476
- Aloxe3: (TS26, RT-PCR) PMID:28369476
- Alpk3: (TS28, knock-in reporter) PMID:24194600
- Alx4: (TS22, RNA in situ) PMID:14681479
- Amigo1: (TS28, knock-in reporter) PMID:24194600
- Amigo3 (adhesion molecule with Ig like domain 3): (TS28, knock-in reporter) PMID:24194600
- Anapc13: (TS28, knock-in reporter) PMID:24194600
- Ang: (TS28, knock-in reporter) PMID:24194600
- Angpt2 (angiopoietin 2): (TS28, RT-PCR) PMID:19164599; (TS22, RT-PCR) PMID:19164599
- Angptl4: (TS28, knock-in reporter) PMID:24194600; (TS23, RNA in situ) PMID:10866690
- Ankfy1: (TS28, knock-in reporter) PMID:24194600
- Ankib1 (ankyrin repeat and IBR domain containing 1): (TS28, knock-in reporter) PMID:24194600
- Ano1 (anoctamin 1, calcium activated chloride channel): (TS23, RNA in situ) PMID:19059364; (TS22, RNA in situ) PMID:14681479
- Ano10: (TS22, RNA in situ) PMID:19059364
- Ano6: (TS28, RT-PCR) PMID:22936354
- Ano8: (TS22, RNA in situ) PMID:19059364
- Anp32a: (TS22, RNA in situ) PMID:14681479
- Antkmt: (TS28, knock-in reporter) PMID:24194600
- Anxa11: (TS22, RNA in situ) PMID:14681479
- Anxa5: (TS28, RT-PCR)
- Anxa8: (TS27, western) PMID:17082908; (TS28, western) PMID:17082908
- Aoc3: (TS20, immunohistochemistry) PMID:18729210; (TS25, immunohistochemistry) PMID:18729210; 1 more
- Ap1ar: (TS28, knock-in reporter) PMID:24194600
- Ap1g1: (TS28, knock-in reporter) PMID:24194600
- Ap2b1: (TS22, RNA in situ) PMID:14681479
- Ap2m1: (TS22, RNA in situ) PMID:14681479
- Ap3s1: (TS28, knock-in reporter) PMID:24194600
- Ap3s2: (TS28, knock-in reporter) PMID:24194600
- Ap4e1: (TS28, knock-in reporter) PMID:24194600
- Apba2: (TS22, RNA in situ) PMID:14681479
- Apbb1: (TS22, RNA in situ) PMID:14681479
- Apbb2: (TS28, knock-in reporter) PMID:24194600
- Apc: (TS28, RT-PCR); (TS23, RNA in situ) PMID:21267068
- Aph1a: (TS28, knock-in reporter) PMID:24194600
- Apln: (TS28, knock-in reporter) PMID:24194600
- Aplnr: (TS28, knock-in reporter) PMID:24194600
- Apobec3 (apolipoprotein B mRNA editing enzyme, catalytic polypeptide 3): (TS22, RNA in situ) PMID:14681479
- Apoe: (TS22, RNA in situ) PMID:14681479; (TS28, RT-PCR)
- App (amyloid beta precursor protein): (TS22, RNA in situ) PMID:14681479; (TS22, RNA in situ) PMID:12466854; 2 more
- Aptx: (TS28, knock-in reporter) PMID:24194600
- Aqp1: (TS28, knock-in reporter) PMID:24194600
- Aqp11: (TS28, knock-in reporter) PMID:24194600
- Aqp3 (aquaporin 3): (TS28, knock-in reporter) PMID:24194600
- Araf: (TS28, northern) PMID:1690378
- Areg: (TS28, RT-PCR) PMID:24825892
- Arf1: (TS28, knock-in reporter) PMID:24194600
- Arf3: (TS22, RNA in situ) PMID:14681479
- Arg1: (TS28, RT-PCR)
- Arg2: (TS22, RNA in situ) PMID:14681479
- Arhgap11a: (TS22, RNA in situ) PMID:14681479
- Arhgap29: (TS26, immunohistochemistry) PMID:39560169; (TS25, western) PMID:39560169; 3 more
- Arhgap5: (TS22, RNA in situ) PMID:17953485; (TS22, RNA in situ) PMID:14681479
- Arhgef10: (TS28, knock-in reporter) PMID:24194600
- Arhgef11: (TS28, knock-in reporter) PMID:24194600
- Arhgef12: (TS28, knock-in reporter) PMID:24194600
- Arhgef15: (TS28, knock-in reporter) PMID:24194600
- Arid1a: (TS22, RNA in situ) PMID:14681479
- Arid1b: (TS22, RNA in situ) PMID:14681479
- Arid3a: (TS28, knock-in reporter) PMID:24194600
- Arih2 (ariadne RBR E3 ubiquitin protein ligase 2): (TS28, knock-in reporter) PMID:24194600
- Arl13b (ADP-ribosylation factor-like 13B): (TS23, immunohistochemistry) PMID:26023097; (TS26, immunohistochemistry) PMID:26023097
- Arnt: (TS23, RNA in situ) PMID:12502753; (TS27, RNA in situ) PMID:12502753; 3 more
- Arnt2: (TS25, RNA in situ) PMID:12502753; (TS27, RNA in situ) PMID:12502753
- Arpc5l: (TS28, knock-in reporter) PMID:24194600
- Arrb2: (TS28, knock-in reporter) PMID:24194600
- Art1: (TS28, RT-PCR); (TS22, RNA in situ) PMID:14681479
- Art4: (TS22, RNA in situ) PMID:14681479
- Arx: (TS22, RNA in situ) PMID:17953485; (TS22, RNA in situ) PMID:14681479
- Asah1: (TS26, RT-PCR) PMID:29044125
- Asb4: (TS23, RT-PCR) PMID:11820791
- Asb8: (TS28, knock-in reporter) PMID:24194600
- Ascl1: (TS22, RNA in situ) PMID:14681479
- Ascl2: (TS22, RNA in situ) PMID:14681479
- Asl: (TS22, RNA in situ) PMID:14681479
- Asns: (TS22, RNA in situ) PMID:14681479
- Aspa: (TS22, RNA in situ) PMID:14681479
- Aspn: (TS28, northern) PMID:11152695
- Asprv1: (TS28, northern) PMID:16837463
- Ass1: (TS22, RNA in situ) PMID:14681479
- Astn2 (astrotactin 2): (TS28, western) PMID:20573900; (TS23, RT-PCR) PMID:26418459
- Atf2: (TS28, knock-in reporter) PMID:24194600
- Atf3: (TS28, RT-PCR); (TS28, knock-in reporter) PMID:24194600
- Atf4: (TS28, knock-in reporter) PMID:24194600
- Atf6b: (TS28, knock-in reporter) PMID:24194600; (TS22, RNA in situ) PMID:14681479
- Atg13: (TS28, knock-in reporter) PMID:24194600
- Atg3: (TS28, knock-in reporter) PMID:24194600
- Atg9b: (TS28, knock-in reporter) PMID:24194600
- Atl2: (TS28, knock-in reporter) PMID:24194600
- Atm: (TS22, RNA in situ) PMID:14681479
- Atn1: (TS28, knock-in reporter) PMID:24194600
- Atoh1: (TS23, knock-in reporter) PMID:19782676; (TS27, knock-in reporter) PMID:19782676; 1 more
- Atoh8 (atonal bHLH transcription factor 8): (TS22, knock-in reporter) PMID:25578518
- Atp12a: (TS28, knock-in reporter) PMID:24194600
- Atp13a2: (TS28, knock-in reporter) PMID:24194600
- Atp1a1: (TS22, RNA in situ) PMID:14681479
- Atp1a2: (TS22, RNA in situ) PMID:14681479
- Atp2a2: (TS28, knock-in reporter) PMID:24194600
- Atp2b1 (ATPase, Ca++ transporting, plasma membrane 1): (TS28, knock-in reporter) PMID:24194600
- Atp5f1a: (TS22, RNA in situ) PMID:14681479
- Atp5f1b: (TS22, RNA in situ) PMID:14681479
- Atp5f1d: (TS22, RNA in situ) PMID:14681479
- Atp5mc3: (TS22, RNA in situ) PMID:14681479
- Atp5mg: (TS28, knock-in reporter) PMID:24194600; (TS22, RNA in situ) PMID:14681479
- Atp5mk: (TS28, knock-in reporter) PMID:24194600
- Atp5pd: (TS22, RNA in situ) PMID:14681479
- Atp5pf: (TS22, RNA in situ) PMID:14681479; (TS22, RNA in situ) PMID:12466854; 1 more
- Atp5po: (TS28, knock-in reporter) PMID:24194600; (TS28, RT-PCR) PMID:12466854; 1 more
- Atp6v0a1: (TS22, RNA in situ) PMID:14681479
- Atp6v0a2: (TS22, RNA in situ) PMID:14681479
- Atp6v0a4: (TS22, RNA in situ) PMID:14681479; (TS28, knock-in reporter) PMID:24194600
- Atp6v0d1: (TS28, RT-PCR)
- Atp6v1b2: (TS22, RNA in situ) PMID:14681479
- Atp6v1d: (TS22, RNA in situ) PMID:14681479
- Atp7b: (TS22, RNA in situ) PMID:14681479
- Atp8a1: (TS22, RNA in situ) PMID:14681479; (TS28, RT-PCR)
- Atrip: (TS28, knock-in reporter) PMID:24194600
- Atrn: (TS28, RT-PCR) PMID:18057101; (TS28, knock-in reporter) PMID:24194600; 1 more
- Atrx: (TS22, RNA in situ) PMID:14681479
- Atxn2: (TS23, immunohistochemistry) PMID:11471052
- Aurkaip1 (aurora kinase A interacting protein 1): (TS22, RNA in situ) PMID:14681479
- Aurkb (aurora kinase B): (TS28, RT-PCR); (TS22, RNA in situ) PMID:14681479
- Auts2 (autism susceptibility candidate 2): (TS22, RNA in situ) PMID:14681479
- Avp (arginine vasopressin): (TS22, RNA in situ) PMID:17953485; (TS22, RNA in situ) PMID:14681479
- Avpr1a: (TS28, RT-PCR)
- Avpr1b: (TS28, RT-PCR)
- Axin2 (axin 2): (TS23, RNA in situ) PMID:21267068; (TS28, RT-PCR) PMID:23123965; 1 more
- Axl: (TS28, knock-in reporter); (TS28, RT-PCR); 3 more
- B2m: (TS28, knock-in reporter) PMID:24194600
- B3galnt1: (TS28, RT-PCR)
- B3galt2: (TS28, RT-PCR)
- B3galt5: (TS28, RT-PCR)
- B3gat3: (TS22, RNA in situ) PMID:14681479
- B3gnt2 (UDP-GlcNAc:betaGal beta-1,3-N-acetylglucosaminyltransferase 2): (TS28, RT-PCR)
- B3gnt3: (TS28, RT-PCR)
- B4gat1: (TS28, knock-in reporter) PMID:24194600
- Bacc1: (TS28, knock-in reporter) PMID:24194600
- Bace1: (TS28, RNA in situ) PMID:11032903
- Bace2: (TS28, RNA in situ) PMID:11032903; (TS28, RT-PCR) PMID:12466854; 1 more
- Bach1: (TS28, knock-in reporter) PMID:24194600; (TS28, RT-PCR) PMID:12466854; 1 more
- Bad: (TS28, RT-PCR)
- Bag1: (TS28, RT-PCR)
- Bag3: (TS28, knock-in reporter) PMID:24194600
- Baiap2: (TS28, knock-in reporter) PMID:24194600
- Bak1: (TS28, RT-PCR)
- Bambi: (TS28, knock-in reporter) PMID:24194600; (TS22, RNA in situ) PMID:14681479
- Barx2: (TS28, RT-PCR) PMID:15728386; (TS28, knock-in reporter) PMID:24194600
- Bax: (TS28, RT-PCR)
- Bbox1: (TS28, knock-in reporter) PMID:24194600
- Bcar1: (TS28, RT-PCR)
- Bcat2: (TS22, RNA in situ) PMID:14681479
- Bckdha: (TS22, RNA in situ) PMID:14681479
- Bckdhb: (TS22, RNA in situ) PMID:14681479
- Bcl11a: (TS26, immunohistochemistry) PMID:29044125; (TS28, western) PMID:29044125; 1 more
- Bcl11b: (TS26, western) PMID:29044125; (TS26, western) PMID:17631058; 1 more
- Bcl2: (TS28, RT-PCR)
- Bcl2l1: (TS28, RT-PCR)
- Bcl2l12: (TS28, knock-in reporter) PMID:24194600
- Bcl6: (TS28, RT-PCR); (TS25, RNA in situ) PMID:9642131
- Bcl7b: (TS28, knock-in reporter) PMID:24194600
- Bco1: (TS22, RNA in situ) PMID:14681479; (TS28, northern) PMID:11092891
- Bcs1l (BCS1 homolog, ubiquinol-cytochrome c reductase complex chaperone): (TS28, knock-in reporter) PMID:24194600
- Bdh1: (TS22, RNA in situ) PMID:14681479
- Bdh2 (3-hydroxybutyrate dehydrogenase, type 2): (TS22, RNA in situ) PMID:14681479
- Bdkrb1: (TS28, RT-PCR)
- Bdnf: (TS22, RNA in situ) PMID:17953485; (TS22, RNA in situ) PMID:14681479
- Bdp1: (TS22, RNA in situ) PMID:14681479
- Bgn (biglycan): (TS21, RNA in situ) PMID:12799472; (TS28, northern) PMID:11152695; 1 more
- Bhlha9: (TS28, RT-PCR) PMID:19470461
- Bhlhe22: (TS24, RNA in situ) PMID:14643684; (TS27, RNA in situ) PMID:15618518; 1 more
- Bhlhe40: (TS28, knock-in reporter) PMID:24194600
- Bicdl1: (TS28, knock-in reporter) PMID:24194600
- Bicral: (TS22, RNA in situ) PMID:14681479
- Birc5: (TS22, RNA in situ) PMID:14681479; (TS23, RNA in situ) PMID:9990045
- Bltp1: (TS28, knock-in reporter) PMID:24194600
- Bmerb1: (TS28, RT-PCR) PMID:25099998
- Bmi1: (TS28, western) PMID:9571155; (TS28, knock-in reporter) PMID:24194600
- Bmp2: (TS23, RNA in situ) PMID:11371349; (TS23, northern) PMID:2226202; 4 more
- Bmp4: (TS22, knock-in reporter) PMID:20336610; (TS22, RNA in situ) PMID:14681479; 8 more
- Bmp6: (TS27, northern) PMID:2734307
- Bmp7: (TS23, RNA in situ) PMID:11371349; (TS25, RNA in situ) PMID:7560881
- Bmp8a: (TS28, RT-PCR)
- Bmper: (TS28, northern) PMID:12897139
- Bmpr1a: (TS22, RNA in situ) PMID:14681479
- Bmpr2: (TS24, RNA in situ) PMID:9303341
- Bnc2: (TS28, northern) PMID:15081112
- Boc: (TS28, knock-in reporter) PMID:24194600
- Bola1: (TS28, knock-in reporter) PMID:24194600
- Borcs6: (TS28, knock-in reporter) PMID:24194600
- Braf: (TS26, RNA in situ) PMID:28973166; (TS28, RT-PCR)
- Brca1: (TS28, RT-PCR)
- Brca2: (TS28, RT-PCR)
- Brwd1: (TS22, RNA in situ) PMID:14681479; (TS22, RNA in situ) PMID:12466854; 2 more
- Btbd1: (TS28, knock-in reporter) PMID:24194600
- Btbd3: (TS28, knock-in reporter) PMID:24194600
- Btc: (TS28, RT-PCR) PMID:24825892
- Btf3: (TS22, RNA in situ) PMID:14681479
- Btg2: (TS28, RNA in situ) PMID:18195048; (TS28, knock-in reporter) PMID:24194600
- Btg3: (TS28, RT-PCR) PMID:12466854; (TS22, RNA in situ) PMID:12466854; 1 more
- Bub1: (TS22, RNA in situ) PMID:14681479
- Bub1b: (TS22, RNA in situ) PMID:14681479
- Bysl (bystin-like): (TS28, RT-PCR) PMID:17242206
- C1qb: (TS28, knock-in reporter) PMID:24194600
- C1qtnf5: (TS28, RT-PCR) PMID:17122142
- C1qtnf7: (TS28, knock-in reporter) PMID:24194600
- C2cd2: (TS28, RT-PCR) PMID:12466854; (TS22, RNA in situ) PMID:12466854
- C3ar1: (TS28, knock-in reporter) PMID:24194600
- C9orf72: (TS28, knock-in reporter) PMID:24194600
- Ca10: (TS24, immunohistochemistry) PMID:12531530; (TS22, RNA in situ) PMID:14681479
- Ca11: (TS22, RNA in situ) PMID:14681479; (TS24, immunohistochemistry) PMID:12531530
- Ca12: (TS22, RNA in situ) PMID:14681479
- Ca13: (TS22, RNA in situ) PMID:14681479
- Ca15: (TS22, RNA in situ) PMID:14681479
- Ca2 (carbonic anhydrase 2): (TS22, RNA in situ) PMID:14681479
- Ca3: (TS22, RNA in situ) PMID:14681479
- Ca8: (TS24, immunohistochemistry) PMID:12531530; (TS22, RNA in situ) PMID:14681479
- Cab39l (calcium binding protein 39-like): (TS28, knock-in reporter) PMID:24194600
- Cacna1c: (TS28, knock-in reporter); (TS28, RT-PCR)
- Cacna1h: (TS23, RNA in situ) PMID:12060068
- Cacna2d3: (TS28, RT-PCR)
- Cacnb3: (TS28, RT-PCR)
- Cacng3 (calcium channel, voltage-dependent, gamma subunit 3): (TS28, RT-PCR)
- Cacng4: (TS28, RT-PCR)
- Cad: (TS22, RNA in situ) PMID:14681479
- Calb1: (TS23, RNA in situ) PMID:21267068; (TS22, RNA in situ) PMID:17953485; 1 more
- Calca: (TS28, immunohistochemistry) PMID:16142452
- Calcb: (TS28, knock-in reporter) PMID:24194600; (TS22, RNA in situ) PMID:14681479
- Calhm2: (TS28, knock-in reporter) PMID:24194600
- Calm1: (TS22, RNA in situ) PMID:14681479
- Calm2: (TS22, RNA in situ) PMID:14681479
- Calm3: (TS22, RNA in situ) PMID:14681479
- Calm4: (TS24, immunohistochemistry) PMID:15922673
- Calm5: (TS24, immunohistochemistry) PMID:15922673
- Calu: (TS20, RNA in situ) PMID:22178608; (TS28, northern) PMID:14980715
- Camk2b (calcium/calmodulin-dependent protein kinase II, beta): (TS28, RT-PCR)
- Camk2g: (TS22, RNA in situ) PMID:14681479
- Camk2n1: (TS28, RT-PCR) PMID:20693275
- Camk2n1os: (TS28, RT-PCR) PMID:20693275
- Camk4: (TS28, RT-PCR)
- Camta2: (TS28, knock-in reporter) PMID:24194600
- Cant1: (TS22, RNA in situ) PMID:14681479
- Capn1 (calpain 1): (TS26, immunohistochemistry) PMID:19683220
- Capn5: (TS28, RT-PCR)
- Capn7: (TS28, RT-PCR); (TS28, knock-in reporter)
- Carm1: (TS26, immunohistochemistry) PMID:19897492
- Cars1: (TS22, RNA in situ) PMID:14681479
- Casc3 (exon junction complex subunit): (TS28, knock-in reporter) PMID:24194600
- Cask: (TS22, RNA in situ) PMID:14681479
- Caskin2: (TS28, knock-in reporter) PMID:24194600
- Casp12: (TS28, RT-PCR)
- Casp14: (TS24, western) PMID:16316411; (TS24, western) PMID:21654840; 12 more
- Casp2: (TS28, RT-PCR)
- Casp3: (TS24, western) PMID:16316411; (TS22, western) PMID:16316411; 6 more
- Cast: (TS28, knock-in reporter) PMID:24194600; (TS26, immunohistochemistry) PMID:19683220
- Castor1: (TS28, knock-in reporter) PMID:24194600
- Casz1: (TS28, knock-in reporter) PMID:24194600
- Catsperz: (TS28, knock-in reporter) PMID:24194600
- Cavin3: (TS28, knock-in reporter) PMID:24194600
- Cbfb: (TS22, RNA in situ) PMID:14681479
- Cbr1: (TS22, RNA in situ) PMID:12466854; (TS22, RNA in situ) PMID:14681479; 1 more
- Cbr3: (TS28, RT-PCR) PMID:12466854; (TS22, RNA in situ) PMID:14681479; 1 more
- Cbx1: (TS22, RNA in situ) PMID:14681479
- Cbx2: (TS28, western) PMID:9571155
- Cbx4: (TS28, knock-in reporter) PMID:24194600
- Cbx5: (TS26, knock-in reporter) PMID:22670227; (TS22, RNA in situ) PMID:14681479; 1 more
- Ccdc120: (TS28, knock-in reporter) PMID:24194600
- Ccdc28a (coiled-coil domain containing 28A): (TS28, knock-in reporter) PMID:24194600
- Ccdc88c: (TS28, knock-in reporter) PMID:24194600
- Ccdc92: (TS28, knock-in reporter) PMID:24194600
- Cck: (TS28, RT-PCR); (TS28, knock-in reporter) PMID:24194600
- Ccl11: (TS26, western) PMID:25209981; (TS26, RT-PCR) PMID:25209981
- Ccl9: (TS28, knock-in reporter) PMID:24194600; (TS28, RT-PCR); 2 more
- Ccn4: (TS20, RNA in situ) PMID:15331410
- Ccn5 (cellular communication network factor 5): (TS28, northern) PMID:17943183
- Ccna2: (TS28, RT-PCR)
- Ccnb1: (TS28, knock-in reporter) PMID:24194600; (TS28, RT-PCR)
- Ccnd1: (TS28, RT-PCR); (TS27, RT-PCR) PMID:15024079
- Ccnd2: (TS28, RT-PCR); (TS22, RNA in situ) PMID:14681479
- Ccndbp1: (TS28, RT-PCR)
- Ccng1 (cyclin G1): (TS28, northern) PMID:8626390; (TS28, RT-PCR)
- Ccnl2: (TS22, RNA in situ) PMID:14681479
- Ccnt2: (TS28, knock-in reporter) PMID:24194600
- Ccr1l1: (TS28, RT-PCR)
- Ccr2: (TS28, RT-PCR)
- Ccrl2: (TS28, RT-PCR)
- Cct4: (TS28, knock-in reporter) PMID:24194600
- Cct8: (TS22, RNA in situ) PMID:12466854; (TS28, RT-PCR) PMID:12466854
- Cd163: (TS28, knock-in reporter) PMID:24194600
- Cd2: (TS28, RT-PCR)
- Cd22: (TS28, RT-PCR)
- Cd247: (TS28, RT-PCR)
- Cd248: (TS28, RT-PCR) PMID:11489895; (TS28, knock-in reporter) PMID:24194600; 1 more
- Cd34: (TS28, northern) PMID:7538181
- Cd38: (TS22, RNA in situ) PMID:14681479; (TS28, RT-PCR)
- Cd4: (TS28, RT-PCR)
- Cd40: (TS28, RT-PCR)
- Cd44: (TS28, RT-PCR); (TS23, RT-PCR) PMID:8702806
- Cd47: (TS28, RT-PCR)
- Cd53: (TS28, RT-PCR)
- Cd55: (TS28, RT-PCR)
- Cd7 (CD7 antigen): (TS28, RT-PCR)
- Cd79b: (TS28, RT-PCR)
- Cd80: (TS26, immunohistochemistry) PMID:10853965
- Cd81: (TS22, RNA in situ) PMID:14681479
- Cd99l2 (CD99 antigen-like 2): (TS20, RNA in situ) PMID:12706889
- Cda: (TS22, RNA in situ) PMID:14681479
- Cdan1: (TS28, knock-in reporter) PMID:24194600
- Cdc14a: (TS22, RNA in situ) PMID:14681479; (TS28, knock-in reporter) PMID:24194600
- Cdc34: (TS28, knock-in reporter) PMID:24194600
- Cdc42: (TS28, knock-in reporter) PMID:24194600; (TS28, RT-PCR); 1 more
- Cdc7 (cell division cycle 7): (TS28, northern) PMID:9722556
- Cdc73: (TS28, RT-PCR) PMID:18212049
- Cdca5: (TS22, RNA in situ) PMID:14681479; (TS28, knock-in reporter) PMID:24194600
- Cdca7: (TS22, RNA in situ) PMID:14681479
- Cdh1: (TS20, immunohistochemistry) PMID:9847250; (TS23, RT-PCR) PMID:31410202; 10 more
- Cdh3: (TS22, RT-PCR) PMID:23108156; (TS22, RNA in situ) PMID:14681479; 1 more
- Cdh4: (TS28, knock-in reporter) PMID:24194600
- Cdh5: (TS22, RNA in situ) PMID:14681479
- Cdh6: (TS22, RNA in situ) PMID:14681479
- Cdk1: (TS22, RNA in situ) PMID:14681479
- Cdk14: (TS22, RNA in situ) PMID:14681479
- Cdk2 (cyclin dependent kinase 2): (TS22, RNA in situ) PMID:14681479
- Cdk3: (TS20, RNA in situ) PMID:11172011
- Cdk4: (TS22, RNA in situ) PMID:14681479
- Cdk5: (TS22, RNA in situ) PMID:14681479; (TS28, RT-PCR)
- Cdk5r1: (TS22, RNA in situ) PMID:14681479
- Cdk6: (TS28, knock-in reporter) PMID:24194600
- Cdk9: (TS28, knock-in reporter) PMID:24194600
- Cdkn1a: (TS22, RNA in situ) PMID:14681479; (TS28, knock-in reporter) PMID:24194600
- Cdkn1b (cyclin dependent kinase inhibitor 1B): (TS25, immunohistochemistry) PMID:11218061
- Cdkn1c: (TS22, RNA in situ) PMID:14681479; (TS22, knock-in reporter) PMID:28196404; 6 more
- Cdkn2b: (TS23, immunohistochemistry) PMID:18192284
- Cdo1: (TS22, RNA in situ) PMID:14681479
- Cdr1os: (TS28, RT-PCR) PMID:29887379
- Cds1: (TS22, RNA in situ) PMID:14681479
- Cdsn: (TS26, western) PMID:29044125; (TS26, RT-PCR) PMID:28369476
- Ceacam1 (CEA cell adhesion molecule 1): (TS23, immunohistochemistry) PMID:8896983; (TS28, RT-PCR) PMID:11284729
- Cebpb: (TS22, RNA in situ) PMID:14681479
- Cebpz: (TS28, RT-PCR)
- Celsr2: (TS28, RT-PCR); (TS23, RNA in situ) PMID:11850187
- Celsr3: (TS25, RNA in situ) PMID:16487141
- Cemip2: (TS22, RNA in situ) PMID:14681479; (TS22, RNA in situ) PMID:17953485
- Cenpf: (TS22, RNA in situ) PMID:14681479
- Cenph: (TS28, RT-PCR) PMID:10488063
- Cenpu: (TS28, RNA in situ) PMID:23724000
- Cep164 (centrosomal protein 164): (TS28, knock-in reporter) PMID:24194600
- Cep250: (TS28, RT-PCR)
- Cep83: (TS28, knock-in reporter) PMID:24194600
- Cer1: (TS28, RT-PCR)
- Cerk: (TS22, RNA in situ) PMID:14681479
- Cers2: (TS26, RT-PCR) PMID:28369476; (TS26, RT-PCR) PMID:29044125
- Cers3: (TS26, RT-PCR) PMID:28369476
- Cers5: (TS28, knock-in reporter) PMID:24194600
- Cers6: (TS26, RT-PCR) PMID:29044125
- Ces4a: (TS28, knock-in reporter) PMID:24194600
- Cfap298: (TS22, RNA in situ) PMID:12466854; (TS28, RT-PCR) PMID:12466854
- Cfap410: (TS22, RNA in situ) PMID:14681479; (TS22, RNA in situ) PMID:12466854; 1 more
- Cfap57: (TS25, RT-PCR) PMID:21574244; (TS28, RT-PCR) PMID:21574244
- Cfap68: (TS28, knock-in reporter) PMID:24194600
- Cfl1: (TS28, RT-PCR) PMID:21406566
- Cgn (cingulin): (TS28, knock-in reporter) PMID:24194600
- Ch25h: (TS28, knock-in reporter) PMID:24194600
- Chaf1b: (TS28, RT-PCR) PMID:12466854; (TS22, RNA in situ) PMID:14681479; 1 more
- Chd2: (TS22, RNA in situ) PMID:14681479
- Chd4: (TS28, knock-in reporter) PMID:24194600
- Chdh: (TS28, knock-in reporter) PMID:24194600
- Chic2: (TS28, knock-in reporter) PMID:24194600
- Chkb: (TS22, RNA in situ) PMID:14681479
- Chmp4c: (TS28, knock-in reporter) PMID:24194600
- Chn1: (TS28, knock-in reporter) PMID:24194600
- Chrac1: (TS28, knock-in reporter) PMID:24194600
- Chrm3 (cholinergic receptor, muscarinic 3, cardiac): (TS22, RNA in situ) PMID:14681479
- Chrm4: (TS28, knock-in reporter) PMID:24194600
- Chrna2: (TS28, RT-PCR)
- Chrnb2: (TS22, RNA in situ) PMID:14681479
- Chst15: (TS22, RNA in situ) PMID:14681479
- Chst2: (TS22, RNA in situ) PMID:14681479
- Chst3: (TS28, knock-in reporter); (TS28, RT-PCR)
- Chst8: (TS28, knock-in reporter) PMID:24194600
- Chtf18: (TS28, knock-in reporter) PMID:24194600
- Chuk: (TS28, RT-PCR)
- Cib2 (calcium and integrin binding family member 2): (TS28, knock-in reporter) PMID:28663585
- Cidec: (TS28, RT-PCR)
- Cilk1: (TS28, knock-in reporter) PMID:24194600
- Cip2a: (TS21, RNA in situ) PMID:20447748
- Cited2: (TS22, RNA in situ) PMID:14681479; (TS26, immunohistochemistry) PMID:17036050
- Cited4: (TS28, knock-in reporter) PMID:24194600
- Ciz1: (TS28, RT-PCR) PMID:22366453
- Ckap4: (TS28, knock-in reporter) PMID:24194600
- Ckb: (TS28, knock-in reporter) PMID:24194600
- Clca2: (TS28, RT-PCR)
- Clca3a1: (TS28, RT-PCR) PMID:11483609; (TS25, RNA in situ) PMID:19210762
- Clca3a2: (TS28, RT-PCR) PMID:11483609
- Clcc1: (TS28, knock-in reporter) PMID:24194600
- Cldn1: (TS26, western) PMID:29044125; (TS27, western) PMID:15797384
- Cldn12: (TS28, knock-in reporter) PMID:24194600
- Cldn14: (TS22, RNA in situ) PMID:12466854
- Cldn18: (TS28, knock-in reporter) PMID:24194600
- Cldn25: (TS28, RT-PCR) PMID:26729464
- Cldn3: (TS27, RT-PCR) PMID:20844758
- Cldn4: (TS27, RT-PCR) PMID:20844758
- Cldn8: (TS22, RNA in situ) PMID:12466854; (TS22, RNA in situ) PMID:14681479
- Clec2d (C-type lectin domain family 2, member d): (TS27, RNA in situ) PMID:11278931; (TS23, immunohistochemistry) PMID:11278931; 5 more
- Clec3b: (TS28, knock-in reporter) PMID:24194600; (TS27, northern) PMID:9705231
- Clic4: (TS28, western) PMID:24886590
- Clic6: (TS28, RT-PCR) PMID:12466854
- Clmn: (TS24, northern) PMID:11386753
